Gene set: HYPOTHALAMUS
Species: Homo sapiens
Database: Enrichr library TISSUES Curated 2025
Set type: genes or proteins expressed in a tissue or cell type
Resource: https://tissues.jensenlab.org/Search

Genes (119):
- PRDX2 (peroxiredoxin 2)
- ERGIC1 (endoplasmic reticulum-golgi intermediate compartment 1)
- SLC38A1 (solute carrier family 38 member 1)
- STOM (stomatin)
- DBNDD2 (dysbindin domain containing 2)
- NDUFAF2 (NADH:ubiquinone oxidoreductase complex assembly factor 2)
- ESD (esterase D)
- POGLUT1 (protein O-glucosyltransferase 1)
- RABAC1 (Rab acceptor 1)
- PPP2R2B (protein phosphatase 2 regulatory subunit Bbeta)
- SCRN1 (secernin 1)
- RSRP1 (arginine and serine rich protein 1)
- DPP10 (dipeptidyl peptidase like 10)
- PDLIM2 (PDZ and LIM domain 2)
- PSMB5 (proteasome 20S subunit beta 5)
- P2RY12 (purinergic receptor P2Y12)
- NADK (NAD kinase)
- PITHD1 (PITH domain containing 1)
- GPNMB (glycoprotein nmb)
- PEBP1 (phosphatidylethanolamine binding protein 1)
- BEX2 (brain expressed X-linked 2)
- ATP6V1H (ATPase H+ transporting V1 subunit H)
- PRUNE2 (prune homolog 2 with BCH domain)
- UIMC1 (ubiquitin interaction motif containing 1)
- HEPN1 (hepatocellular carcinoma, down-regulated 1)
- SLC5A7 (solute carrier family 5 member 7)
- CCNDBP1 (cyclin D1 binding protein 1)
- TPK1 (thiamin pyrophosphokinase 1)
- CERS1 (ceramide synthase 1)
- TDRKH (tudor and KH domain containing)
- ATOSA (atos homolog A)
- NHLRC1 (NHL repeat containing E3 ubiquitin protein ligase 1)
- EIF1AX (eukaryotic translation initiation factor 1A X-linked)
- VTI1B (vesicle transport through interaction with t-SNAREs 1B)
- GPR61 (G protein-coupled receptor 61)
- REPS2 (RALBP1 associated Eps domain containing 2)
- UBE2E1 (ubiquitin conjugating enzyme E2 E1)
- LSM2 (LSM2 homolog, U6 small nuclear RNA and mRNA degradation associated)
- ELAVL4 (ELAV like RNA binding protein 4)
- EMC7 (ER membrane protein complex subunit 7)
- ZC3H15 (zinc finger CCCH-type containing 15)
- UCMA (upper zone of growth plate and cartilage matrix associated)
- PEMT (phosphatidylethanolamine N-methyltransferase)
- MFSD12 (major facilitator superfamily domain containing 12)
- FBXL15 (F-box and leucine rich repeat protein 15)
- COMMD5 (COMM domain containing 5)
- SPSB3 (splA/ryanodine receptor domain and SOCS box containing 3)
- CHRNA2 (cholinergic receptor nicotinic alpha 2 subunit)
- LIMA1 (LIM domain and actin binding 1)
- IFT80 (intraflagellar transport 80)
- NPL (N-acetylneuraminate pyruvate lyase)
- HADHB (hydroxyacyl-CoA dehydrogenase trifunctional multienzyme complex subunit beta)
- NXPH3 (neurexophilin 3)
- ASTE1 (asteroid structure-specific endonuclease 1)
- RAPGEF4 (Rap guanine nucleotide exchange factor 4)
- HYI (hydroxypyruvate isomerase (putative))
- ZFAND6 (zinc finger AN1-type containing 6)
- ARIH2 (ariadne RBR E3 ubiquitin protein ligase 2)
- TMSB4Y (thymosin beta 4 Y-linked)
- PCID2 (PCI domain containing 2)
- EIF2AK1 (eukaryotic translation initiation factor 2 alpha kinase 1)
- KIZ (kizuna centrosomal protein)
- PGM1 (phosphoglucomutase 1)
- PMCH (pro-melanin concentrating hormone)
- MATR3 (matrin 3)
- APLN (apelin)
- TMEM126B (transmembrane protein 126B)
- ARPP21 (cAMP regulated phosphoprotein 21)
- NDUFB7 (NADH:ubiquinone oxidoreductase subunit B7)
- ATXN10 (ataxin 10)
- PHC2 (polyhomeotic homolog 2)
- CCDC82 (coiled-coil domain containing 82)
- HP1BP3 (heterochromatin protein 1 binding protein 3)
- RIMS2 (regulating synaptic membrane exocytosis 2)
- RPP21 (ribonuclease P subunit p21)
- RPL19 (ribosomal protein L19)
- SLC11A2 (solute carrier family 11 member 2)
- ECHDC1 (ethylmalonyl-CoA decarboxylase 1)
- CHTOP (chromatin target of PRMT1)
- ENOPH1 (enolase-phosphatase 1)
- LSM4 (LSM4 homolog, U6 small nuclear RNA and mRNA degradation associated)
- ACTR10 (actin related protein 10)
- RCN3 (reticulocalbin 3)
- COX11 (cytochrome c oxidase copper chaperone COX11)
- NDUFB6 (NADH:ubiquinone oxidoreductase subunit B6)
- KLHL2 (kelch like family member 2)
- TMEM17 (transmembrane protein 17)
- ATP6V1A (ATPase H+ transporting V1 subunit A)
- SCYL1 (SCY1 like pseudokinase 1)
- GON7 (GON7 subunit of KEOPS complex)
- SF3B6 (splicing factor 3b subunit 6)
- TAFA5 (TAFA chemokine like family member 5)
- ARV1 (ARV1 fatty acid homeostasis modulator)
- CRYL1 (crystallin lambda 1)
- FAM131B (family with sequence similarity 131 member B)
- SLC25A37 (solute carrier family 25 member 37)
- MRPL57 (mitochondrial ribosomal protein L57)
- WSB1 (WD repeat and SOCS box containing 1)
- KCNF1 (potassium voltage-gated channel modifier subfamily F member 1)
- CAB39 (calcium binding protein 39)
- RBM11 (RNA binding motif protein 11)
- LRTM1 (leucine rich repeat transmembrane protein 1)
- TMEM165 (transmembrane protein 165)
- ATP6AP2 (ATPase H+ transporting accessory protein 2)
- BDH2 (3-hydroxybutyrate dehydrogenase 2)
- NSG2 (neuronal vesicle trafficking associated 2)
- MSRA (methionine sulfoxide reductase A)
- INO80C (INO80 complex subunit C)
- GABARAP (GABA type A receptor-associated protein)
- CMPK1 (cytidine/uridine monophosphate kinase 1)
- ACOT13 (acyl-CoA thioesterase 13)
- TAGLN3 (transgelin 3)
- SIAE (sialic acid acetylesterase)
- KLF12 (KLF transcription factor 12)
- KISS1R (KISS1 receptor)
- INSIG2 (insulin induced gene 2)
- SAP18 (Sin3A associated protein 18)
- SULT4A1 (sulfotransferase family 4A member 1)
- FAAP20 (FA core complex associated protein 20)
